Gene set: aplasia/hypoplasia affecting the anterior segment of the eye
Species: Homo sapiens
Database: Harmonizome dataset HPO Gene-Disease Associations
Description: Absence or underdevelopment of the anterior segment of the eye. (Human Phenotype Ontology, HP_0008062)
Link: http://compbio.charite.de/hpoweb/showterm?id=HP:0008062
Set type: phenotype
Association: gene-phenotype associations by mapping disease genes to disease phenotypes
Measurement: association by data aggregation

Genes (93):
- ADAMTS10 (ADAM metallopeptidase with thrombospondin type 1 motif 10)
- ADAMTSL4 (ADAMTS like 4)
- ARL6 (ARF like GTPase 6)
- B9D1 (B9 domain containing 1)
- B9D2 (B9 domain containing 2)
- BAZ1B (bromodomain adjacent to zinc finger domain 1B)
- BBS1 (Bardet-Biedl syndrome 1)
- BBS10 (Bardet-Biedl syndrome 10)
- BBS12 (Bardet-Biedl syndrome 12)
- BBS2 (Bardet-Biedl syndrome 2)
- BBS4 (Bardet-Biedl syndrome 4)
- BBS5 (Bardet-Biedl syndrome 5)
- BBS7 (Bardet-Biedl syndrome 7)
- BBS9 (Bardet-Biedl syndrome 9)
- BDNF (brain derived neurotrophic factor)
- BEST1 (bestrophin 1)
- BRCA2 (BRCA2 DNA repair associated)
- BRIP1 (BRCA1 interacting DNA helicase 1)
- BTRC (beta-transducin repeat containing E3 ubiquitin protein ligase)
- CC2D2A (coiled-coil and C2 domain containing 2A)
- CEP290 (centrosomal protein 290)
- CHN1 (chimerin 1)
- CLIP2 (CAP-Gly domain containing linker protein 2)
- COL4A1 (collagen type IV alpha 1 chain)
- CYP1B1 (cytochrome P450 family 1 subfamily B member 1)
- DIS3L2 (DIS3 like 3'-5' exoribonuclease 2)
- DLX5 (distal-less homeobox 5)
- ELN (elastin)
- ELP4 (elongator acetyltransferase complex subunit 4)
- ERCC4 (ERCC excision repair 4, endonuclease catalytic subunit)
- ERCC6 (ERCC excision repair 6, chromatin remodeling factor)
- FAM111A (FAM111 trypsin like peptidase A)
- FANCA (FA complementation group A)
- FANCB (FA complementation group B)
- FANCC (FA complementation group C)
- FANCD2 (FA complementation group D2)
- FANCE (FA complementation group E)
- FANCF (FA complementation group F)
- FANCG (FA complementation group G)
- FANCI (FA complementation group I)
- FANCL (FA complementation group L)
- FANCM (FA complementation group M)
- FBN1 (fibrillin 1)
- FBXW4 (F-box and WD repeat domain containing 4)
- FIG4 (FIG4 phosphoinositide 5-phosphatase)
- FOXC1 (forkhead box C1)
- FOXE3 (forkhead box E3)
- GJA1 (gap junction protein alpha 1)
- GTF2I (general transcription factor IIi)
- GTF2IRD1 (GTF2I repeat domain containing 1)
- H19 (H19 imprinted maternally expressed transcript)
- HDAC9 (histone deacetylase 9)
- HHAT (hedgehog acyltransferase)
- HMX1 (H6 family homeobox 1)
- IFT27 (intraflagellar transport 27)
- LAMB2 (laminin subunit beta 2)
- LIMK1 (LIM domain kinase 1)
- LMX1B (LIM homeobox transcription factor 1 beta)
- LRP2 (LDL receptor related protein 2)
- LTBP2 (latent transforming growth factor beta binding protein 2)
- LZTFL1 (leucine zipper transcription factor like 1)
- MITF (melanocyte inducing transcription factor)
- MKKS (MKKS centrosomal shuttling protein)
- MKS1 (MKS transition zone complex subunit 1)
- NDP (norrin cystine knot growth factor NDP)
- OCRL (OCRL inositol polyphosphate-5-phosphatase)
- PALB2 (partner and localizer of BRCA2)
- PAX3 (paired box 3)
- PAX6 (paired box 6)
- PIK3R1 (phosphoinositide-3-kinase regulatory subunit 1)
- PITX2 (paired like homeodomain 2)
- PORCN (porcupine O-acyltransferase)
- POU6F2 (POU class 6 homeobox 2)
- RAD51C (RAD51 paralog C)
- RFC2 (replication factor C subunit 2)
- RPGRIP1 (RPGR interacting protein 1)
- RPGRIP1L (RPGRIP1 like)
- SEM1 (SEM1 26S proteasome subunit)
- SLX4 (SLX4 structure-specific endonuclease subunit)
- SOX10 (SRY-box transcription factor 10)
- STIM1 (stromal interaction molecule 1)
- TBL2 (transducin beta like 2)
- TCTN2 (tectonic family member 2)
- TGFB2 (transforming growth factor beta 2)
- TMEM216 (transmembrane protein 216)
- TMEM231 (transmembrane protein 231)
- TMEM67 (transmembrane protein 67)
- TP63 (tumor protein p63)
- TRIM32 (tripartite motif containing 32)
- TTC8 (tetratricopeptide repeat domain 8)
- WDPCP (WD repeat containing planar cell polarity effector)
- WNT10B (Wnt family member 10B)
- WT1 (WT1 transcription factor)
